# thymic epithelium

Organism: Homo sapiens
Source: TISSUES (Jensen lab), knowledge channel; confidence from 1 to 5
Aspect: BrendaTissueOBO

Genes annotated directly (1):
- ITGB5 (integrin subunit beta 5): confidence 4, UniProtKB-RC

Identifier: BTO:0001836
Parent terms: is a epithelium; part of thymus
